Compound: PD081757
Species: Homo sapiens
Database: Probes & Drugs

Targets (4):
- KIT (KIT proto-oncogene, receptor tyrosine kinase): biochemical pActivity 7.84
- KDR (kinase insert domain receptor): biochemical pActivity 6.57
- FLT4 (fms related receptor tyrosine kinase 4): biochemical pActivity 6.83
- FLT3 (fms related receptor tyrosine kinase 3): biochemical pActivity 9.05
